Organism: Caenorhabditis elegans
Source: WormEnrichr library GO Biological Process AutoRIF
Set type: genes linked to the term through PubMed papers that mention both

Genes (75):
- aak-2 (5'-AMP-activated protein kinase catalytic subunit alpha-2)
- acs-4 (long-chain-fatty-acid--CoA ligase)
- atfs-1 (Stress activated transcription factor atfs-1)
- bub-1 (Mitotic checkpoint serine/threonine-protein kinase bub-1)
- ccpp-1 (Cytosolic carboxypeptidase 1)
- cebp-1 (CCAAT/enhancer-binding protein homolog 1)
- chn-1 (E3 ubiquitin-protein ligase CHIP)
- clk-1 (NADPH-dependent 3-demethoxyubiquinone 3-hydroxylase, mitochondrial)
- cnc-4 (CaeNaCin (Caenorhabditis bacteriocin))
- cpl-1 (Cathepsin L-like)
- cul-2 (Cullin-2)
- daf-16 (Forkhead box protein O)
- daf-2 (Insulin-like receptor subunit beta;Protein kinase domain-containing protein;receptor protein-tyrosine kinase)
- eftu-2 (Tr-type G domain-containing protein)
- egl-3 (Neuroendocrine convertase 2)
- egl-45 (Eukaryotic translation initiation factor 3 subunit A)
- eif-3.J (Eukaryotic translation initiation factor 3 30 kDa subunit)
- fic-1 (Protein adenylyltransferase fic-1)
- flp-2 (SPREPIRF-amide)
- flp-21 (GLGPRPLRF-amide)
- gei-17 (E3 SUMO-protein ligase gei-17)
- gsk-3 (Glycogen synthase kinase-3)
- hlh-30 (Helix-loop-helix protein 30)
- hmr-1 (Cadherin-related hmr-1)
- hsf-1 (Heat shock transcription factor hsf-1)
- hsp-70 (Heat shock protein 70)
- ifg-1 (MIF4G domain-containing protein)
- ins-1 (Insulin-like peptide INSL5)
- ins-11 (B-chain-like peptide)
- isp-1 (Cytochrome b-c1 complex subunit Rieske, mitochondrial)
- jnk-1 (Stress-activated protein kinase jnk-1)
- klp-19 (Kinesin-like protein klp-19)
- lig-4 (DNA ligase IV)
- lite-1 (High-energy light unresponsive protein 1)
- lrr-1 (PIF1/LRR1 pleckstrin homology domain-containing protein)
- mel-26 (Protein maternal effect lethal 26;Protein roadkill)
- mif-3 (MIF-like protein mif-3)
- mpk-1 (Mitogen-activated protein kinase mpk-1)
- mrpl-36 (Ribosomal protein)
- mxl-2 (Max-like protein homolog 2)
- nhr-62 (NR LBD domain-containing protein;Nuclear hormone receptor family member nhr-62)
- nipi-3 (Protein nipi-3)
- nlp-14 (Neuropeptide-Like Protein)
- nlp-18 (Neuropeptide-Like Protein)
- nlp-31 (QWGYGGY-amide)
- nlp-8 (SFDRMGGTEFGLM)
- nlp-9 (Neuropeptide-Like Protein)
- npr-28 (G-protein coupled receptors family 1 profile domain-containing protein)
- octr-1 (G-protein coupled receptors family 1 profile domain-containing protein)
- ogt-1 (UDP-N-acetylglucosamine--peptide N-acetylglucosaminyltransferase;protein O-GlcNAc transferase)
- pdk-1 (3-phosphoinositide-dependent protein kinase 1)
- pha-4 (Defective pharyngeal development protein 4)
- rps-3A (Small ribosomal subunit protein eS1)
- rrf-1 (RNA-directed RNA polymerase)
- sir-2.1 (NAD-dependent protein deacetylase sir-2.1)
- skn-1 (BZIP domain-containing protein;Protein skinhead-1)
- smo-1 (Small ubiquitin-related modifier)
- sod-3 (Superoxide dismutase)
- sod-5 (Superoxide dismutase)
- sta-2 (Signal transducer and activator of transcription b)
- tald-1 (Transaldolase)
- tax-2 (Cyclic nucleotide-binding domain-containing protein)
- tiar-2 (RRM domain-containing protein)
- tir-1 (ADP-ribosyl cyclase/cyclic ADP-ribose hydrolase;NAD(+) hydrolase tir-1;Sterile alpha and TIR motif-containing protein 1)
- tln-1 (FERM domain-containing protein;I/LWEQ domain-containing protein;Talin central domain-containing protein)
- ttll-11 (Tubulin polyglutamylase ttll-11)
- ubc-18 (Ubiquitin-conjugating enzyme E2 ubc-18)
- ubc-20 (UBC core domain-containing protein)
- ubc-22 (UBiquitin Conjugating enzyme)
- ubxn-3 (UBX domain-containing protein 3)
- ucr-11 (Cytochrome b-c1 complex subunit 10)
- ufd-1 (Ubiquitin fusion degradation protein 1 homolog)
- ulp-1 (Sentrin-specific protease)
- xbp-1 (X-box-binding protein 1)
- xpf-1 (DNA repair endonuclease XPF)

Gene set: peptide biosynthetic process (GO:0043043)
